# Bone Marrow Suppression

Organism: Homo sapiens
Source: Harmonizome dataset DisGeNET Gene-Disease Associations
Set type: disease
Association: gene-disease associations curated from genetic association studies
Measurement: genetic association by data aggregation from genome-wide association and other genetic association studies

Genes (18):
- CHPT1 (choline phosphotransferase 1)
- RET (ret proto-oncogene)
- FGF2 (fibroblast growth factor 2)
- THPO (thrombopoietin)
- MUC16 (mucin 16, cell surface associated)
- UGT1A1 (UDP glucuronosyltransferase family 1 member A1)
- CHEK1 (checkpoint kinase 1)
- CSF3 (colony stimulating factor 3)
- PAEP (progestagen associated endometrial protein)
- TPMT (thiopurine S-methyltransferase)
- NUDT15 (nudix hydrolase 15)
- FLT3 (fms related receptor tyrosine kinase 3)
- ITPA (inosine triphosphatase)
- IL6ST (interleukin 6 cytokine family signal transducer)
- TFRC (transferrin receptor)
- TG (thyroglobulin)
- FOXA1 (forkhead box A1)
- DHDDS (dehydrodolichyl diphosphate synthase subunit)

Link: https://www.disgenet.org/browser/0/1/0/C0280962
